Organism: Drosophila melanogaster
Source: Alliance of Genome Resources disease annotations
Evidence codes: IEA electronic annotation

Associated genes (3):
- nAChRalpha1 (nicotinic Acetylcholine Receptor alpha1): implicated via orthology, IEA based on CHRNB2 (Hsa)
- nAChRalpha3 (nicotinic Acetylcholine Receptor alpha3): implicated via orthology, IEA based on CHRNB2 (Hsa), Chrnb2 (Mmu)
- nAChRbeta1 (nicotinic Acetylcholine Receptor beta1): implicated via orthology, IEA based on CHRNB2 (Hsa)

Disease: autosomal dominant nocturnal frontal lobe epilepsy 3
An autosomal dominant nocturnal frontal lobe epilepsy that has material basis in heterozygous mutation in the CHRNB2 gene on chromosome 1q21.
Identifier: DOID:0060684
Synonyms: ENFL3; EPILEPSY, NOCTURNAL FRONTAL LOBE, TYPE 3; nocturnal frontal lobe epilepsy 3
Parent terms: is a autosomal dominant nocturnal frontal lobe epilepsy
